Organism: Homo sapiens
Source: DisGeNET, all sources
Class: Disease or Syndrome

Score below 0.1, mostly text-mined (6):
- ITGB3 (integrin subunit beta 3)
- POU2F3 (POU class 2 homeobox 3)
- PLA2G1B (phospholipase A2 group IB)
- PLA2G2A (phospholipase A2 group IIA)
- SLC10A2 (solute carrier family 10 member 2)
- PLA2G6 (phospholipase A2 group VI)

Disease: Neonatal alloimmune thrombocytopenia (NAIT)
UMLS: C1868251
